Organism: Homo sapiens
Source: HGNC gene groups

Members (4):
RSPO2, RSPO1, RSPO3, RSPO4

Gene group: R-spondin family (RSPO)
References: PMID:30439551.
Identifier: HGNC group 1898
Parent terms: subgroup of Receptor ligands
